Disease: diastolic heart failure
Species: Mus musculus
Database: Rat Genome Database disease ontology annotations
Description: Heart failure caused by abnormal myocardial relaxation during DIASTOLE leading to defective cardiac filling.
Identifier: DOID:9775
Synonyms: Diastolic Heart Failures
Parent terms: is a congestive heart failure
Evidence codes: EXP inferred from experiment; ISO sequence orthology

Genes annotated directly (35):
- Ace (angiotensin I converting enzyme): severity, ISO PMID:19752885 | susceptibility, ISO PMID:19021695 | treatment, ISO PMID:14757777
- Adra1d (adrenergic receptor, alpha 1d): ISO from CTD PMID:29556499
- Akip1 (A kinase interacting protein 1): ISO from CTD PMID:29556499
- Alox15 (arachidonate 15-lipoxygenase): ISO from CTD PMID:29556499
- Ankrd23 (ankyrin repeat domain 23): ISO from CTD PMID:29556499
- Apln (apelin): ISO from CTD PMID:29556499
- Cdc25b (cell division cycle 25B): ISO from CTD PMID:29556499
- Col4a1 (collagen, type IV, alpha 1): ISO from CTD PMID:29556499
- Col6a1 (collagen, type VI, alpha 1): ISO from CTD PMID:29556499
- Col8a1 (collagen, type VIII, alpha 1): ISO from CTD PMID:29556499
- Creg1 (cellular repressor of E1A-stimulated genes 1): ISO from CTD PMID:29556499
- Cyrib (CYFIP related Rac1 interactor B): ISO from CTD PMID:29556499
- Elk3 (ETS transcription factor ELK3): ISO from CTD PMID:29556499
- Epn3 (epsin 3): ISO from CTD PMID:29556499
- Fhl1 (four and a half LIM domains 1): ISO from CTD PMID:29556499
- Fibin (fin bud initiation factor homolog (zebrafish)): ISO from CTD PMID:29556499
- Fxyd3 (FXYD domain-containing ion transport regulator 3): ISO from CTD PMID:29556499
- Hamp (hepcidin antimicrobial peptide): ISO from CTD PMID:29556499
- Kank2 (KN motif and ankyrin repeat domains 2): ISO from CTD PMID:29556499
- Klf9 (Kruppel-like transcription factor 9): ISO from CTD PMID:29556499
- Lepr (leptin receptor): treatment, ISO PMID:33568522
- Ms4a6c (membrane-spanning 4-domains, subfamily A, member 6C): ISO from CTD PMID:29556499
- Myh6 (myosin, heavy polypeptide 6, cardiac muscle, alpha): ISO from CTD PMID:29556499
- Myh7 (myosin, heavy polypeptide 7, cardiac muscle, beta): ISO from CTD PMID:29556499
- Nppa (natriuretic peptide type A): ISO from CTD PMID:29556499
- Nupr1 (nuclear protein transcription regulator 1): ISO from CTD PMID:29556499
- Pik3ip1 (phosphoinositide-3-kinase interacting protein 1): ISO from CTD PMID:29556499
- Plxnd1 (plexin D1): ISO from CTD PMID:29556499
- Ptp4a2 (protein tyrosine phosphatase 4a2): ISO from CTD PMID:29556499
- Ptpn3 (protein tyrosine phosphatase, non-receptor type 3): ISO from CTD PMID:29556499
- Sfrp1 (secreted frizzled-related protein 1): ISO from CTD PMID:29556499
- Sipa1l1 (signal-induced proliferation-associated 1 like 1): ISO from CTD PMID:29556499
- Trdn (triadin): ISO from CTD PMID:29556499
- Wdr45 (WD repeat domain 45): ISO from CTD PMID:29556499
- Zfp532 (zinc finger protein 532): EXP from CTD PMID:29556499
